# negative regulation of heterotypic cell-cell adhesion

Organism: Sus scrofa
Source: Gene Ontology annotations
Aspect: biological process
Evidence codes: IEA electronic annotation

Any process that stops, prevents, or reduces the frequency, rate, or extent of heterotypic cell-cell adhesion.

Genes annotated directly (3):
- ADIPOQ (adiponectin, C1Q and collagen domain containing): involved in, IEA
- WNK1 (WNK lysine deficient protein kinase 1): involved in, IEA
- IL10 (interleukin 10): involved in, IEA

Identifier: GO:0034115
Parent terms: is a negative regulation of cell-cell adhesion; is a regulation of heterotypic cell-cell adhesion; is a regulation of cell-cell adhesion involved in gastrulation
Regulates: negatively regulates heterotypic cell-cell adhesion
